Organism: Mus musculus
Source: Mouse Genome Informatics, Mammalian Phenotype annotations of single-gene genotypes

Genes whose perturbation gives this phenotype (1):
- Chrm3 (cholinergic receptor, muscarinic 3, cardiac): Chrm3<tm1Mmt>/Chrm3<tm1Mmt> PMID:12486155; Chrm3<tm1Mmt>/Chrm3<tm1Mmt> PMID:10944224

Phenotype: impaired contractility of ileal smooth muscle
inability or reduced ability of the ileal smooth muscle to shorten or to develop increased tension
Identifier: MP:0000742
Parent terms: is a impaired contractility of intestinal smooth muscle
